Organism: Homo sapiens
Source: Alliance of Genome Resources disease annotations
Evidence codes: IAGP association of genotype and phenotype

Associated genes (1):
- C9 (complement C9): implicated, IAGP

Disease: age related macular degeneration 15
An age related macular degeneration conferred by variation in the C9 gene on chromosome 5p13.
Identifier: DOID:0110027
Synonyms: ARMD15
Parent terms: is a age related macular degeneration
